# MED15 (mediator complex subunit 15)

Organism: Homo sapiens
Source: TFLink, small- and large-scale evidence

Targets (1):
- NCF2 (neutrophil cytosolic factor 2)
